Relations of Saccharomyces cerevisiae PCM1 in curated interaction databases, through Pathway Commons

PCM1 interacts with SSA2 (IntAct) [PMID 19536198].